Disease: Fanconi anemia complementation group E
Species: Rattus norvegicus
Database: Alliance of Genome Resources disease annotations
Description: A Fanconi anemia that has material basis in homozygous mutation in the FANCE gene on chromosome 6p22-p21.
Identifier: DOID:0111084
Synonyms: FACE; FANCE; FANCE-RELATED CONDITION
Parent terms: is a autosomal recessive disease; is a Fanconi anemia
Evidence codes: IEA electronic annotation

Associated genes (1):
- Fance (FA complementation group E): implicated via orthology, IEA based on FANCE (Hsa)
